Organism: Arabidopsis thaliana
Source: AGRIS AtRegNet (part 4 of 5)

DAP-seq targets, PMID 27203113, continued:
CWINV5, PROPEP3, AT2G46810, HB6, FBD1, GLIP7, AT2G33200, AT1G29020, AT1G60120, AGAL2, AT3G07180, AT1G72620, AT3G29034, AT1G42960, AT2G15260, AT1G29010, MIR169i, ELP, AT1G17830, GRP14, AT1G15940, AT2G28960, AT2G27660, RIN4, AT2G22100,
SNOR77, SCRL6, AT5G22670, AT1G42710, AT4G39520, AT2G21850, AT2G31240, AT3G27331, EMB2016, AT5G31804, AT1G70770, OEP7, AT4G07915, SHM7, AT2G15270, AT3G24750, AT5G36925, AT1G43665, AT5G63620, AT2G04060, AT4G05240, AT4G15053, AT2G05750, SMO2-1, AT3G43315,
AT4G33290, AT1G75210, AT4G08190, SnRK1.3, FKF1, MAF4, CEV1, UNE16, RAC2, PFL, AT5G25205, AT1G67700, BBX17, AT5G37610, ZFP2, TLP10, AT3G25715, AT2G23230, AT5G05030, AT4G03710, AT3G18250, AT5G40130, XPB2, AT5G25000, AT5G28130,
AT1G48405, AAK6, VTE5, AT3G13630, LFR, AT1G10310, MYB29, AT3G16590, TRM4, CGL1, OFP13, RHL41, SARD1, AT4G01335, AT4G11900, DRT100, AT3G44240, AT5G38200, TPR2, AT2G12400, AT5G37960, AT5G30480, AT3G61962, MPK9, AT3G45260,
NRPC1, AT4G15690, AT4G08345, AT2G36180, CNGC6, AT1G32040, SAG20, CYP81D11, SPHK1, AT5G34852, DAR6, AT2G30060, RPS18C, AT3G61690, AT1G29480, AT1G67270, AT1G71410, AT5G54560, HHP4, AT1G35940, IQD27, BBX15, AT3G08930, NRPC2, AT1G34090,
FDH, AT1G36350, PDIL5-2, AT5G57790, AT4G19500, CIPK9, scpl18, AT2G43700, AT2G21640, RK3, AT1G11220, PATL2, AT5G61120, BAT1, AT3G43142, AFH1, ABCD1, AT1G31500, MAKR6, AT3G32960, SMAP2, AT1G35770, AT5G33370, AT3G25600, AT5G53940,
AT4G09290, AT1G36280, c-NAD-MDH1, AT3G58370, AT5G57210, ARK3, AT1G10040, AT1G69450, AT3G26561, AT2G34140, DREB2A, PHB2, AT3G30520, AT3G62710, AT3G05340, BGLU43, AT1G61060, AT1G52320, SRF8, SDG11, UMAMIT2, AT2G27935, CRT1a, AT4G14305, IGMT5,
AT5G59050, AT2G44710, BET10, SCPL32, AT2G46690, AT4G05594, AT3G01190, AT4G08872, FLA2, AT2G45530, AT5G28487, CPISCA, LCR9, AT3G42047, AT4G09880, SUVH1, CYP705A30, E2F3, AT5G44310, RAD5, SCL33, XIP1, ATK5, PBE1, LOX2,
AT3G03400, AT1G62500, MYB40, XTH29, AT2G44970, SPS2F, KAN2, AT5G24155, AT5G42370, SBH1, AT3G50120, UPS2, PTR3, AT2G03850, AT2G37975, AT3G43175, CM3, AT2G11600, AT1G21670, NRPA2, MEE8, AT1G76720, AT3G14200, AT1G43995, AT3G28880,
UGT73D1, TED6, AT1G42595, AT2G36980, AT5G40270, AT1G21930, XIE, AT5G42760, MIR836, AT1G60410, ACS9, AT4G10390, AT2G34890, DCL1, AT2G42350, AT5G52940, AT2G47250, AT2G12720, GGP1, AT1G26270, AT1G60010, AT4G29700, TPR12, NRPE7, AT5G19110,
FUT12, AT2G18590, AT4G27360, NHO1, AT1G42450, AT3G45760, SQS2, AT4G33440, AT2G23390, RKF1, CNGC8, AT1G16840, AT4G19970, AT5G26673, BHLH32, AT1G73810, GAMMA CAL2, SAC8, GLR2, AT5G60750, FRO4, scpl38, AT2G04050, TPPD, ATAUX2-11,
HVT1, CB5-C, AT1G24110, ALDH22A1, KAB1, AT1G10020, AT4G23120, PLL4, AT5G29807, AT2G29340, AT5G51090, LGO, MYB51, AT2G16680, AT3G20360, AT4G11030, AT5G65305, HBI1, AT3G51660, AT4G26385, AT2G25550, GA2OX2, AT5G28253, RALFL10, AT2G45460,
CRK39, NIP2;1, CLA1, XLG2, TTN8, AT4G30390, AT1G11620, AT2G42100, AT2G30190, AT3G61118, HDG7, AT1G56418, AOS, AT1G29179, AT4G04296, IRX15-L, AT3G03590, AT2G22807, LAC1, AT1G41850, BGLU22, LHCA4, ACR9, AT5G06660, PME3,
TPR9, XTH30, APY2, WRKY42, PFA-DSP4, AT3G05080, AT4G19530, AT1G31850, AT4G34170, PES2, FKD1, CDR1, HISN5B, AT3G45990, AT2G24880, AT3G03790, PEP, AT3G62940, AT2G10555, AT1G49032, CYP78A5, AT5G36100, MS2, ROPGEF8, AT1G03230,
NDL3, AT3G14431, ZML1, BAS1, AT5G53030, SLT1, AT5G64230, MIR167d, AT4G11655, CEP3, AT5G37910, ARL, AT1G09710, SAC3B, AT3G20010, AT5G06220, AXR1, AT1G17495, AT2G17830, AT4G19239, ASY2, B160, AT1G16350, PUM10, AT3G19274,
AT2G28660, AT2G27770, AT2G34810, PHT1;2, AT1G22767, AT4G16195, MIR853, CAT7, AT5G49900, AT1G67520, EXPA16, AT3G06590, AT5G52150, GPAT5, MBF1B, AT5G52145, AT1G62520, GSL1, AT1G11360, AT4G10780, HA5, AT4G19420, AT5G27920, VLN5, AT5G52500,
WDR5b, ATB' ALPHA, AT1G20600, AT2G02050, AT2G16670, AT3G06170, AT3G23870, ARF20, HSPRO2, AT5G44400, AT1G28350, AT2G17880, AT4G28310, AT3G32200, AT2G28990, AT4G01890, ABCG29, AT5G45715, AT5G50940, AT2G27385, PLA2-BETA, AT1G20030, AT5G35207, EMB2804, AT2G44500,
GASA6, AT5G39910, PSBY, ZAR1, AT5G02460, AT3G10460, AT5G46020, AT5G43740, AT2G10020, AT5G51390, AT2G16005, LUG, AT3G55795, SCPL51, AT2G03970, ABF3, MEE47, AT1G14250, AT2G35430, PYL1, XT1, AT5G23240, AT2G25565, AT1G04570, LCR12,
AT4G36550, AT1G34750, AT1G75880, AT4G04820, UNE11, AT3G06962, OPT2, AT5G33421, AT3G25805, AT1G45010, SQE3, AT1G26976, AT3G30456, AT1G23040, ITPK1, AT4G04313, ASL5, AT5G20200, AT4G16141, sks16, AT1G74680, AT5G03668, AT4G17100, AT5G48730, AT4G18970,
AT4G03063, AT3G47875, AT4G03640, NAC061, DEX1, AT1G32360, AT4G21950, AT3G07760, AT4G02487, AT2G01820, AT2G24513, AT4G19580, AT2G37370, AT1G65940, AT5G01910, AT4G01925, AT3G29633, AT3G12410, AT2G27229, AT2G38304, AT1G14930, AT2G18740, ABCG32, AT5G01940, AT4G32600,
AT3G10750, AT1G26610, AAP8, AT5G15810, HB5, AT3G50840, AT3G45740, AT5G07790, PKT3, AT5G03600, AT3G07025, GONST1, AT4G28240, NTRC, AT3G56270, IBR1, RCAR1, LSH1, CSLA01, IDD2, AT3G60380, AT2G26730, AT1G42430, AT2G37420, AT4G18870,
AT2G13300, AT3G58130, UTR1, AT4G14615, BGAL7, AT5G44578, AT2G14350, AT5G35320, AT1G32250, CLT2, AT2G21385, SPL12, AT3G63380, MES17, AT1G28990, CKX1, AT5G46560, SRO2, AT1G23690, AT2G06912, AT1G77525, AT4G11911, AT1G17744, AT2G02730, GRF3,
AT1G21560, AT3G46960, AT1G38149, AT2G24830, BEL1, GL22, MES11, LARP1c, AT1G30757, AT4G18250, AT4G00990, AT2G47090, RMA3, PYL2, AT2G24395, AT3G17100, BGL2, AT5G61950, AT1G21395, AT2G15440, MES12, AT1G10140, AT5G26233, AT2G14455, AT5G35073,
EMB3108, AT1G72080, PPR596, FYPP1, SRF4, PFA-DSP2, ACS12, AT2G13720, AT2G13865, AT5G65207, AT2G40008, AT3G05685, AT2G41450, CSLD6, AT5G11830, WNK5, CYSB, CF9, AT3G14340, GlcNAc1pUT1, AT2G44255, CKS2, AT2G37530, DREB2B, AT5G47435,
AT3G30821, ASA1, MSL5, PPH, DAZ2, AT1G33055, AT5G58450, AT1G20240, PP2-B2, AT2G28940, EMB1789, AT5G13070, AT4G19740, AT1G44830, TTN1, LCR52, PRS, AT5G65100, B70, AT2G42130, CID3, SCRL26, AT2G19825, AT2G47890, AT4G23080,
AT4G22820, scpl14, AT1G73325, AT3G05602, AT1G15600, CTEXP, AT4G39050, AT2G03260, SADHU3-1, AT2G40360, AT2G25255, RSL1, AT4G09300, GYRB1, AT4G06632, AT5G54370, XLG3, TBL11, AT4G36770, AT3G57110, PEX11A, BET9, CPK18, AT1G56030, LUP2,
MBD7, AT4G36960, AT4G33355, AT1G48990, AT3G12030, AT4G04960, AT3G22240, PUR7, AT2G33051, CHUP1, AT4G22214, AT2G16895, AT4G34750, AT3G30705, AT1G80510, AT5G28053, AT3G22540, TRM17, AT3G43310, emb1967, AT1G50050, PDLP2, AT1G77145, TAAC, AT3G15610,
AT4G34420, AT3G46280, AT1G53163, AT5G26360, ASG3, LCR39, AT3G15470, AT3G43722, AT3G51000, AT4G34150, AT5G35756, AT5G26680, AT5G12300, AT5G40100, AT4G32290, WOX11, AT4G18335, AT2G11462, AT5G54215, AT3G30845, AT1G43180, CYP708A1, BAG4, MYB22, AT5G11660,
RAB7A, GTR1, AT1G55090, AT3G20220, AT5G48590, MSS1, TRZ1, QRT1, AT1G53640, AT5G35510, 4CL2, AT5G52130, AT3G44780, AT4G08550, OBP4, SULTR3;1, AT3G46666, AT2G28540, AT2G20465, AT1G54280, PGL2, AT1G78250, AT1G18610, AT1G44000, AT5G46260,
AT1G36210, AT5G31685, SAB, EB1a, LBD23, MYB7, AT1G28190, FLA5, UKL3, AT4G40040, ARGAH1, SIM, eIF4E3, AT5G03920, AT1G14688, BBX19, NIR1, COPT6, AT5G29635, RALFL12, BZIP61, AT2G09970, SNAP30, MYC3, TWD1,
AT1G36490, AT3G13820, NBR1, ATMPK8, AAP3, RANGAP2, AT4G12370, NIG1, AT1G35180, AT1G75400, AT3G48526, AT4G06635, AT3G53590, AT3G15640, AT1G56620, CUC3, SKIP3, AT5G11680, AT3G55840, ELP1, emb2411, AT3G17340, RIP5, AT1G68568, AT5G33300,
ACA7, ftsh4, AT4G11340, AT5G37473, AT5G53135, AT2G19880, MYB107, AT1G19650, AT5G11640, AT2G10405, AT5G55400, RPN8A, AT1G76400, AT5G45973, CLE40, AT5G56140, AT4G29950, AT5G37750, AT3G04660, LYK3, AT1G50880, AT3G55710, Cand8, CSLB02, HDG1,
AT5G27700, AT2G32415, AT4G29920, AT1G17400, AT5G65760, TTG1, AT3G48440, AT4G12580, RLP5, AT2G40120, BSMT1, AT2G04190, AT3G07830, AT2G23870, AT2G30760, AT1G09980, AT1G64590, NAC101, AT3G15578, BGLU15, AT1G79245, PP2-A4, AT5G51180, AT3G45093, CHR38,
MEE66, AT1G67365, AT1G17310, XBAT31, AT3G30245, AT4G37180, AT4G23040, C/VIF2, RALFL25, AT4G31130, AT3G25630, FRO1, BIM1, NF-YA4, AT2G30105, AT1G03830, AT3G60760, AT3G56390, AT3G31908, AT5G55670, SWEET1, AT2G33830, MGP2, AT1G21830, AT2G38380,
AT1G12672, AT2G46580, AT1G15920, AT3G51090, AT5G43420, PTM, PLC2, AT4G18690, AT4G12220, AT3G19500, AT5G05060, OSM34, NEK1, AT2G02795, AT1G05430, AT3G59570, HCF243, RPN5B, AT5G60190, AT5G45690, AT1G32225, AT3G61160, AT5G54000, AT3G15330, AT5G45210,
BSK1, AT5G64400, AT5G50930, AT2G27710, AT1G52130, AT2G07540, AT4G22760, AT1G15540, DSI-1VOC, WRKY61, AT5G27480, AT5G20310, CPK15, HXK2, AT2G35850, AT3G45160, AT5G58820, AT3G14260, MYB3, AT4G35270, AT1G61240, AT3G07140, PLA2-ALPHA, AT5G22315, SPO11-2,
AT1G77290, AT5G51470, SNC4, AT3G16530, ATI2, AT3G15650, AT1G20470, AT5G18850, AT2G28085, AT1G75140, GGPS1, DAD2, AT3G18680, AT3G17920, MYB100, CKI1, AT1G68030, AT3G25590, AT5G40910, SPI, AT2G05510, AT3G50625, AT1G20820, AT3G53075, AT5G47229,
AT1G36570, AT3G03940, MTHFR2, CYP705A24, AT1G51610, EPF2, AT5G04080, AT5G14495, AT1G68185, ARABIDILLO-1, MGE1, AT4G05053, AT3G09540, AT1G15290, AT2G37880, AT5G40900, AT2G18980, POLA3, CAD5, CAX3, EDA5, AT3G46610, AT5G18720, AT4G27720, DDB1A,
UVR8, AT2G42470, AT2G14600, MED31, EXPA11, CUL2, LYK4, CAC2, RRP4, MSL3, AT4G26670, CEL5, AT5G56350, AT5G21030, ACA4, TOPP6, scpl48, RPB5C, NTMC2T4, AT3G59020, AT2G11120, AT4G16670, AT1G76280, AT2G38350, UNE4,
AT2G03100, AT5G47330, CNGC3, AT2G29610, AT1G12340, POLD2, AT5G50840, BAM6, AT5G55135, FLOT1, AT5G33075, MEF29, AT4G39840, AT2G30460, AT4G02340, SIP3, AT2G31110, ERO2, RPN1B, GCT, SKIP1, AT1G33760, AT5G20670, RAP2.9, AT5G19221,
AT5G10010, MIR780, UBP14, RPP4, NAC075, ATMYC1, ALL1, WRKY62, ECB2, AT3G42250, MTM2, ATG2, AT5G09780, AGD1, AT1G49360, TOR, AT5G17500, ERF9, AT3G44100, AT5G22780, AT2G46120, AT2G36780, AT3G14170, TGA6, PEI1,
GSTF9, AT3G22421, AT5G13310, AT4G08895, GLR2.3, RKL1, AT1G69280, AT1G35465, FRD3, MEE22, AT3G24680, AT2G13180, AT5G46010, AT1G29380, AT1G57670, MGT2, AT5G60720, AT1G32950, AT4G18282, GulLO2, AT1G50650, CRC, AT1G12669, GR-RBP2, AT2G19582,
AT1G47625, AT5G44600, AT1G46048, AT1G63870, AT3G29515, AT1G23880, AT1G55770, AT2G17930, AHP4, ABCG38, SIGA, RER1B, NAP1;3, KAT2, AT5G46720, AT5G55855, hemb2, AT1G14910, AT5G44440, bZIP2, MFDX2, AT2G17150, AT1G35333, EMB2775, AT1G36220,
TRM10, AT3G49890, AT3G04440, AT2G20270, PLDALPHA2, IQD12, AT5G65950, HCS2, AT1G47786, AT3G43710, CYCB2;3, AT5G14230, AT5G43755, UGT75B2, AT3G44000, DML3, AT2G05830, PFA-DSP3, AT1G45110, AT4G39720, LARP6a, AT4G10890, AT3G51690, TCP11, AT3G03030,
AT3G17500, CYP705A16, AT1G07300, AT3G19895, AT5G07570, FAP2, AT1G32090, AT1G44045, AT2G05800, AT5G40710, KT2/3, AT2G24360, AT1G05060, TAA1, AT1G31220, AT5G35400, ALDH3F1, AT2G39640, AT2G13706, SCL21, AT3G03960, AT5G38705, AT4G15720, GEM, AT5G37070,
GAE5, MIR157a, RPA32B, KRP2, PBP1, COPT3, NAC044, RCK, AT2G13990, AT3G47850, ALMT1, AT4G30690, AT3G17350, RL4, AT1G49220, ATSAC1B, AT1G48145, AT1G31530, AT4G23930, AT1G77750, AT5G62900, AT2G06860, TRY, AT2G37478, AT1G80000,
AT2G18196, SPL11, MIR157b, AT4G34810, SCPL9, RBCS1A, AT1G64140, AT1G67720, TUA2, AT1G76640, AT1G74620, WRKY53, ARP2, La1, RAN4, CYP89A2, AT3G15220, HIT3, AT1G08440, AT3G05193, PCK2, AT1G70640, CYP702A1, AT5G12950, WRKY30,
AT4G12100, ICK3, NHL8, RBP47B, AT1G12190, LCR72, AT1G21920, AT5G56570, AT5G03310, AT1G53070, MAKR2, AT1G42393, AT2G41770, AT3G29636, AT3G07280, AT2G16610, AT1G02540, RBL3, AT1G22140, AT5G26345, AT1G55365, AT1G36310, LTI78, AT4G11970, AT4G11000,
STV1, AT4G10200, AT3G15548, AT5G66430, SWEET3, AT4G08310, SKS2, AT1G58602, PAP1, AT1G20230, AT5G13210, AT1G66870, ACC1, CLPC1, AT1G69360, AT1G05340, AT1G23200, AT1G75370, PR5, RECQL2, LHCA2, MST1, AT2G13860, AT5G52450, GA2,
AT4G19452, FBH4, AT5G28894, AT2G05914, EXT3, AT5G37540, AT1G55830, ANAC026, AT5G36903, AT3G54580, AT4G36580, OSB3, AT4G32475, AT4G09670, AT1G60580, AP3, AT3G11180, SK32, AT4G00753, AT1G29715, AT5G18407, AT2G13280, WRKY24, AT4G19730, ALMT9,
AT1G43883, PAP3, AT3G31460, AT5G20120, AT2G02720, SRFR1, CYP86C4, AT3G30393, GAUT7, MIS12, AT1G70505, AT5G36920, ABCB28, BR6OX2, PIN1AT, SMG7, AT1G58170, VIP2, DGR2, AT4G17830, AT1G01471, AGL41, RR22, AT3G47680, HOS3-1,
MIR391, AT2G27950, AT1G19400, AT3G22555, AT1G73920, ALDH12A1, BGLU19, AT4G23760, AT3G42316, AT4G20250, AT4G37290, AT1G03700, AT1G30240, P5CS2, AT3G28540, AT1G69860, CYP710A4, AT3G52870, AT1G51370, AT1G70720, AT3G30834, AT1G36290, EFE, AT1G12120, AT1G27290,
AT1G03590, MIR319b, VAP27-2, AT5G20030, AT4G05540, AT5G22520, AT1G51085, AT1G63580, AT4G27250, MHX, AT4G27270, CYCB1;4, MNP, SMB, AT5G27850, AT2G20619, TRM22, TPS1, AT4G01516, UAH, WRKY41, AT3G42320, ALDH2C4, AT5G67050, HAM3,
AT5G23665, BLH5, MED19A, ABA1, CYP71B3, HB17, AT4G26375, AT1G29090, AT2G41160, CIPK20, AT2G10480, AT2G36370, AT1G52950, CLE14, ACA6, KIS, FRA8, AT5G25400, AT4G35170, AT4G34770, AT2G04790, AT3G17120, OFP15, AT1G67660, NUDT9,
AT1G19835, HB21, IGMT4, AT3G21950, AT4G18596, AT2G06270, AT4G09987, AT2G30990, AT3G33065, PUCHI, OBP2, AT4G17210, TPS2, AT3G11380, MIR160a, AT5G17160, OTP51, AT5G01860, BSU1, KTI1, AT5G37530, AT5G37160, MEE15, AT3G45730, AT3G11590,
AT1G52696, AT1G27220, AT2G16890, SNAP33, AT1G69760, AT5G43401, XTH19, SRF2, CBL8, XXT4, CYP705A3, WRKY12, TCL2, AT5G24260, AT5G02240, LBD10, 2-Cys Prx B, AT3G59120, ELO3, AATP1, AT3G49400, CIP111, VGT1, AT5G02550, IAA15,
CDC6, BPC1, ECA4, SGR9, AT5G49610, AT2G22080, AZI1, AT1G17285, AT1G49475, TTN7, AT4G33870, AT2G24110, AT4G07507, AT5G38192, AT1G24159, AT1G09250, BBX21, PLP8, MES10, AT1G45230, AT1G36010, AT3G45750, AT3G22710, MYB82, PP2-A3,
GH9B17, AT5G25560, AT2G31370, AT1G31300, CYP94B1, AT5G28263, AT5G01140, AT1G12180, AT2G28625, AT3G29660, RDH2, AT2G47710, AT1G67820, ENODL16, AT1G53460, TAF11, AT2G14060, WRKY48, AT2G21340, AT2G07030, AT5G10760, AT2G05390, AT4G12140, CYP705A22, AAP5,
AT2G14700, MYB105, AT5G12450, AT3G21320, HSFA1D, SK21, AT2G06906, AT4G25070, CYP81D5, AT1G68250, AT3G10035, SDG21, AT1G43387, PLL5, AT1G58090, AT3G45500, AT5G45350, AT5G05570, AT2G02570, eIF6B, AT1G11608, AT4G09480, RR21, CDC48, TCP-1,
JKD, AT3G22345, AT4G24840, TRFL2, COR15B, AT4G24110, AT5G22860, AT2G17785, AT5G28495, DET1, AT5G41675, MDP40, AT2G43440, LSH10, NAS4, AT5G65380, AT4G38080, AT5G57010, AT4G10820, AT1G15560, AT5G42203, AT1G70782, AT5G66950, AT5G39730, BGAL12,
SAE2, ARI3, AT3G30849, ABS2, VSR1, VAL3, ZFP8, AT1G64760, TES, ARF16, AT4G00315, AT1G29100, CPK22, AT1G17330, AT1G50950, OST1, AT3G47210, AT5G44380, AT3G43930, PROPEP1, PP2-B15, AT3G56260, AT4G08135, AT1G33475, AT2G31670,
AT1G71910, AT4G12230, THAS1, XERICO, AT4G12070, AT3G24080, AT3G62529, TRM19, PIN6, AT5MAT, AT1G42699, CYP96A5, AT5G08690, EXPA2, ICME-LIKE1, AT2G09810, AT5G23360, AT1G36650, PRXCB, AT5G52880, GRXC2, MIF3, AT2G17115, AT4G05087, AT1G24310,
AT1G36305, ASL15, LAC6, AT3G17261, AT2G13830, AT1G18850, RLP15, RLP6, CYP81F4, GASA4, AT4G17140, AT2G14900, CCP2, SAR1B, SGR2, ABCB21, AT3G44091, AT1G47578, ABCG2, AT2G06025, SUS3, BNQ2, ZFP4, AT4G12500, AT2G43535,
TRM30, AT5G08440, ABCG8, TAP46, CYCD4;2, LCR56, AT1G20065, AT2G14835, CCD7, AT1G47530, AT2G47010, RTFL21, DHAR3, AT5G17725, AT5G54620, AT3G53630, AT1G31772, AT2G18070, AT3G44605, AT3G60647, AT5G22480, BOP1, AT5G37130, AT5G61970, AT5G28400,
NIT3, AT3G42930, AT2G30300, AT1G11660, AT3G54880, ST4A, AT3G30843, AT1G18130, WRKY18, NAPRT2, AT1G63640, AT4G09640, AT3G15518, AT4G24530, PUM24, AT3G04500, ROXY1, AT1G03070, TK1b, AT5G33436, AT3G18700, AT3G49630, AT2G12407, AT1G74770, KEA1,
AT3G23570, ARD1, BAG3, BI1, AT1G56530, AT2G24670, AT2G19980, AT1G69526, LOH2, AT3G58540, AT1G01980, TLP7, TBL33, AT5G54400, AT1G63100, PRA1.H, AT1G70790, PHR1, AT3G11990, CID9, ftsh10, AT1G52710, CYP79B2, AT1G69610, MYB55,
AT4G03810, AT1G73350, AT4G26630, AT5G24879, AT3G47380, AT3G03170, QWRF8, AT3G03930, HSFA6B, RMA2, SEX4, AT2G07700, AT4G36190, AT4G27652, AT3G44261, AT1G43020, GolS10, AT4G36515, UND, AT3G29643, AT3G43840, AT4G04390, AT1G42698, PGL1, PFD3,
SNRNP-G, ATMAK3, RHS12, AT3G60318, AT1G12030, DL1, MEE38, AT2G32520, AT3G29075, NF-YC8, AT5G26270, AT3G58430, AT1G32890, AT4G07800, AT4G07720, AT5G07710, AT3G24200, AT1G30795, AT5G40860, FUS9, AT2G44240, AT5G41430, AT2G18150, AT4G05290, AT5G52901,
ORP2A, ENGase85B, AT5G48175, MYB25, AT2G05200, CYP71B22, F8H, RIC4, RHA3A, AT1G47370, AT1G26720, AT2G34010, AT3G18560, HSD3, AT1G28323, AT2G04280, AAE3, AT1G58055, NADK3, EER4, AT3G11690, UGE2, UBC16, AT4G31350, AT5G04690,
AT1G42700, AT2G38090, GSTU25, AT2G40435, AT1G71700, AT3G30727, SK5, AT4G20830, AT2G28130, AT2G19080, AT3G12850, FAB1D, AT1G03670, AT4G22110, UMAMIT45, AT3G09510, AT2G12405, AT3G22250, FZR2, AT1G60420, AT5G56190, AT1G73450, AT3G18060, TO2, AT2G16405,
PIRL2, AT1G05550, AT4G05430, SPL4, ROPGEF3, PUT5, GATA1, AT5G18037, SDHAF2, AT3G30388, AAP1, AT1G77570, AT3G06660, AT1G22160, CYCD7;1, AT5G61830, AT1G33330, AT1G25988, MUB6, AT3G13120, AT2G04000, AT3G28020, AT5G04750, AT3G21410, NPC3,
AT5G21535, AT3G03440, HAF2, AT3G59290, PAP6, AT4G02370, CYP702A7P, KCO1, CARAB-AK-LYS, EXT13, AT2G25070, AT2G30710, CcdA, KCR2, AT3G45245, AT1G78760, MIR869, WRKY27, ALDH6B2, AT3G44330, SON1, AT5G44574, AT1G62835, AT1G26190, GER3,
NLP7, AT3G57460, PPa6, AT5G12900, AT2G32020, AT3G44117, AT1G36485, AT3G60613, AT3G17450, AT1G33420, AT5G38810, AT5G57000, AT5G44150, AT2G25330, AT3G12977, MTSSB, AT2G06280, CESA6, AT4G04460, PTL, AT1G66820, AT2G33620, AT1G66300, CIPK15, ALF4,
AT3G42800, AT2G39710, AT3G05440, AT1G75970, FBP, AT4G39760, AT3G25640, PAL2, AT1G04645, AT2G30720, AT4G36700, AT5G20760, AT1G35186, bZIP6, AT5G10190, AT2G34835, CYP76C5, NRT1.8, AT5G44820, AT1G54460, AT3G28310, FHL, AT2G37585, AT3G05170, AT3G14490,
AT5G33432, THO1, AT4G39300, AT2G40113, AT3G30145, AT1G75810, YAB2, SCPL12, AT5G12360, UBP12, AT4G37235, BBX26, AT2G10810, ARF2, PPCK1, AT5G49555, AT5G04810, AT3G60700, AT5G17730, AT5G46660, BAM3, AT5G37950, AT2G13410, AT3G43635, RABA1e,
AT1G54020, AT4G26225, AT1G37000, AT4G32030, PNT1, AT2G02440, AT5G66607, AT4G04000, AT2G25025, PRR3, AT5G46510, AT1G62181, AVA-P2, AT5G17600, RGXT3, AT4G04260, AT2G29000, AT4G08262, AT2G15880, UMAMIT29, AT1G80780, ABC4, TRM33, AT5G39090, AT3G45560,
CLE7, AT5G18550, AT1G24405, AT5G15980, AT4G22230, E12A11, AT3G28440, AT3G27965, DGAT3, RKP, AT5G56040, AT5G18840, AT1G70250, MUR3, EDA34, MVD1, AT3G43005, AT5G52330, AT3G53080, AT4G08876, AT1G15590, MSI3, AT4G25830, AT4G31790, CWLP,
AT1G34070, ECT6, AT3G55960, AT5G28550, SNOR30, AT3G24517, AT2G28980, SUA, HIPP21, AT5G16030, SDR4, AT1G11670, AT5G38344, AT1G51910, ASG8, AT5G16680, AT4G22280, PYL6, AT1G43245, AT1G73200, TOE3, AT5G61470, IQD28, MYB41, ADC2,
AMT1;3, AT4G12010, GSTU1, RPN1A, RALFL29, AT1G20320, CIPK17, SLAH1, AT1G44075, AT1G67120, AT3G28680, CESA5, AT1G36620, AT5G40340, RPK1, AT5G62576, AT5G08450, HA7, AT5G22794, AT5G57670, AT4G15975, AT1G54500, AT3G44710, ARR3, VAG2,
AT1G27110, AT2G16270, AT1G27090, AT4G22470, BOR5, AT1G44085, AT1G42480, AT1G65110, CMT1, AT3G21450, AT3G42520, AT5G25625, AT1G15770, AT5G33420, AT2G28140, AT2G30740, AT3G52790, AT1G48095, PRS3, CVP2, CLE12, ROF1, SP1L5, AT5G18460, GATA20,
AT5G10080, AT2G02680, AT5G08360, NCED9, TRX2, AT5G63250, AT4G06646, AT4G29103, TGA4, GRF13, CFM2, DOF2, IPT8, AT3G13980, AT1G42580, AT4G05631, PLDP2, NUA, DL3, VAR3, AT2G13295, AT5G49530, CYP724A1, AT2G24340, AT4G17440,
AT5G06970, GLU1, MCT1, NRT2.3, AT4G09700, AT2G33850, AT4G18310, AT5G43745, AT4G17860, AT3G29690, AT4G38660, AT5G35606, AT2G06110, MYB79, AT5G28996, EMB2788, AT5G03700, AT5G28937, MYB45, WRKY56, AT5G39095, AT1G28240, AT4G19090, AT2G11400, AT3G05858,
WRKY7, PAPS1, AT5G07410, MIR397b, AT1G67025, DOF6, AT3G48710, RFC3, AT1G76480, THH1, AT4G30020, AT1G43777, CYP81D1, AT3G27180, AT1G70420, Z-ISO, AT1G25300, AT5G45230, CYCT1;3, BGAL1, AT4G20310, OTS2, VPS2.1, MYB121, ZF2,
AT3G50020, AT5G26700, AT5G35860, PE11, AT5G37560, AT3G05937, AT3G45525, AT2G40290, UTR6, MAPKKK13, TAS1C, NIC3, PHT1;1, AT5G34830, AT5G27280, FAAH, AT4G21895, AT5G28635, RHS6, CHX11, BIGYIN, IQD5, AT3G49440, AT1G04140, AT4G02660,
STP9, AT3G47610, AT2G11165, AT2G24205, AT3G15040, NAC105, AT4G12750, GPAT8, SIP4, PAO1, DME, CEF, AT3G29820, AT1G49090, AT1G76878, AT1G54955, NAC028, AT1G64142, SPL3, EPR1, AT1G55175, HKT1, SNL5, AT5G41774, AT5G37475,
AT1G27180, NIP1, MKK9, ENODL11, AT3G26910, AT4G11570, AT5G14940, AT3G60520, AT5G13130, BZIP27, AT4G07713, AT2G43160, ckl8, AT4G20920, AT1G51020, AT1G21000, AT1G62370, FMO GS-OX3, AT1G12938, AT3G03000, AT5G22440, AT3G16190, AT2G15325, LNG1, AT2G16990,
AT4G33780, AT1G06480, NRPB6B, AT3G11580, AT3G20015, AT2G43620, AT2G46060, ERDL6, AT5G28160, AT5G35120, AT1G76240, AT2G28220, AT2G16980, AT5G44973, AT3G06570, AT2G43880, AT3G13700, BPA1, AT2G18770, MYB49, AT5G47350, CENP-C, AT3G07320, EMB2754, AT5G43640,
NAC050, AT3G22260, AT3G62630, AT4G26400, AT5G01850, AT2G21195, AT5G32440, CIPK8, AAR3, HDA7, AT2G32795, AT3G46380, AT5G25425, PLP9, AT2G19780, AT1G77420, AT4G37690, MEE18, AT5G45790, AT4G28890, MEE31, CYL1, IRX3, PATL1, AT5G14602,
AT1G36406, AT5G42910, AT1G14590, NP2, NHD1, AT1G51160, AT5G35690, VIIIB, AT2G02110, MYB4R1, AT3G43670, AT4G26990, AT4G34881, FSD1, AT3G52800, AT3G08610, AT5G05220, AT2G02520, AT2G33006, AT5G28730, UBP3, AT2G38905, AT3G56330, WAT1, TCP2,
FNR2, AT3G53270, RHS19, AT2G25800, ABCA5, AT3G53980, AT3G47490, AT1G77160, MES16, AT5G26262, AT1G33102, AT4G19510, AT4G07806, PRPS20, AT1G54700, FAR8, AT3G31365, AT2G15640, AT2G25730, KASI, AT1G49180, AT4G35120, KCS8, SCRL10, AT2G04370,
AT3G46320, LCR62, AT1G20890, AT5G16230, HDG2, DEK1, AT4G24420, NUDX23, AT2G12461, AT3G32305, AT4G30040, AT5G25030, RLP47, CYCB3;1, AT1G36130, AT2G32630, ANNAT3, AT5G49860, AT2G28507, AT5G28845, AT5G07842, AT1G19410, AT1G07901, AT5G64250, AT2G29370,
AT1G49060, AT5G38020, AT5G11420, AT5G06165, AT1G12423, AT3G43280, AT3G18410, AT1G28930, CYP71B35, SIZ1, AT1G78830, AT3G17150, AT1G64420, iqd9, AT2G45850, SOT12, HOL2, emb2394, PUM12, AAE16, MUG7, AT3G07730, AT5G03930, AT4G30170, AT2G41705,
MGP3, AT1G20490, AT1G02260, BBX8, AT4G22050, AAE18, EIL2, AT3G27540, CYP76C4, NAC083, GH9B6, bZIP58, AT3G56130, CYP38, AT1G08800, NAC074, AT1G44835, LHT1, CYP5, AT3G27090, AT5G15750, AGL38, AT4G06493, scpl28, AT1G07700,
AT4G24320, AT2G43850, AT2G41225, AT5G45275, CUC2, AT3G32047, AT1G03220, CORI3, AT2G27430, AT5G45085, AT3G48490, WES1, AT3G01380, AT4G01460, AT3G21475, AT5G17850, AT3G55940, ABCC11, IIL1, MAA3, AT1G49570, AT5G44390, FMO, AT4G14368, AT4G04550,
TT10, CAM8, AT2G36810, PAH2, CYP702A3, HB18, AT2G32750, AT3G23085, PSAE-2, SRO5, AT1G51230, AT4G07320, AT4G06521, AT-HF, AT1G60060, AT4G09810, CNGC17, AT2G18860, AT3G55190, RAP2.6, ATSDI1, AT1G02990, AT2G35070, AT4G15820, AT2G24170,
XTH28, AT5G04347, AT4G10150, AT1G59970, AIR1, BCAT-2, EMB1444, AT1G77700, AT3G58090, AT2G47550, AT3G52640, AT3G05050, AT1G13370, AT5G49465, AT4G29250, AT3G19890, CIPK1, AT2G07740, AT1G71320, AT1G35516, AT5G03890, AT5G11930, MAN1, ENT4, Pol{lambda}

Transcription factor: LHY (AT1G01060)
